# multinodular goiter

Organism: Xenopus laevis
Source: Alliance of Genome Resources disease annotations
Evidence codes: IEA electronic annotation

A goiter characterized by a multinodular enlargement of the thyroid gland.

Associated genes (2):
- dicer1.L (dicer 1, ribonuclease III L homeolog): implicated via orthology, IEA based on DICER1 (Hsa)
- dicer1.S (dicer 1, ribonuclease III S homeolog): implicated via orthology, IEA based on DICER1 (Hsa)

Identifier: DOID:0050489
Parent terms: is a nodular goiter
